semicircular canal morphogenesis
Danio rerio, FishEnrichr library Phenotype GeneRIF

Set type: genes linked to the term through PubMed papers that mention both

Genes (17):
adgrg6, aldh1a2, aldh1a3, arf1, bmp2b, bmp4, grhl2b, hint2, itpr3, ncs1a, pi4kb, slc25a25a, slc26a2, tmie, trpc5a, vamp2, vdrb
